Disease: optic atrophy 9
Species: Homo sapiens
Database: Rat Genome Database disease ontology annotations
Description: An optic atrophy characterized by early childhood onset of decreased visual acuity and pallor of the optic discs, severely reduced visual acuity, paracentral scotoma, red-green dyschromatopsia, and temporal optic atrophy at the fundus that has material basis in homozygous or compound heterozygous mutation in the ACO2 gene on chromosome 22q13.2.
Identifier: DOID:0111442
Synonyms: OPA9
Parent terms: is a autosomal recessive disease; is a Hereditary Optic Atrophies
Evidence codes: IAGP association of genotype and phenotype

Genes annotated directly (1):
- ACO2 (aconitase 2): IAGP from ClinVar; IAGP from OMIM; IAGP from ClinVar PMID:25351951; 2 more
